increased interleukin-10 secretion
Mus musculus (genes given as human orthologs), Harmonizome dataset MPO Gene-Phenotype Associations

increase in the production or release of a cytokine produced by a variety of cell types, including T-cells, monocytes, dendritic cells and epithelial cells that exerts a variety of effects on immunoregulation and inflammation (Mammalian Phenotype Ontology, MP_0008660)

Link: http://www.informatics.jax.org/searches/Phat.cgi?id=MP:0008660
Set type: phenotype
Association: gene-phenotype associations from phenotyping studies of knockout mice
Measurement: association by various assays depending on phenotype

Genes (29):
ADAM17, CCL13, CCR4, CD300A, CD44, CLEC4D, DUSP4, FLG, GFI1, GPR34, GRN, HAVCR1, IFNG, IL13RA2, ITK, LAT2, MARCHF7, MEFV, MGAT5, MIR155, NFIL3, NFKB2, PILRB, PINK1, PRF1,
RGS16, SPP1, TNFRSF21, ZC3H12D
